autosomal recessive distal hereditary motor neuronopathy 7
Homo sapiens, Rat Genome Database disease ontology annotations

An autosomal recessive distal hereditary motor neuronopathy characterized by onset of lower leg weakness in the first decade and that has material basis in homozygous or compound heterozygous mutation in the VWA1 gene on chromosome 1p36.

Identifier: DOID:0081426
Synonyms: distal hereditary motor neuropathy, autosomal recessive 7; hereditary motor neuropathy with myopathic features; HMNMYO; HMNR7
Parent terms: is a autosomal recessive distal hereditary motor neuronopathy; is a muscular dystrophy
Evidence codes: IAGP association of genotype and phenotype

Genes annotated directly (1):
- VWA1 (von Willebrand factor A domain containing 1): IAGP from OMIM; IAGP from ClinVar PMID:16407285; IAGP from ClinVar PMID:25741868
